Organism: Homo sapiens
Source: Harmonizome dataset CTD Gene-Chemical Interactions
Set type: chemical
Association: gene-chemical associations by manual literature curation
Measurement: association by literature curation

Genes (77):
IL1B PXN MAPT TRPA1 POMC AOC3 ATF1 PTGER3 NGF MAPK14 DDIT3 CCL5 IL10 FOS CRH GSTP1 GSTT1 TRPV1 MBD2 LTB4R IL6 VCAM1 ODC1 CASP3 BAX
FAS DNMT3A CBS IFNG EIF2AK3 DDAH1 TAC1 PRF1 DNMT1 PRDX2 NOS1 PRKG1 PARP1 CASP9 MAPK1 ALDH2 S100A6 CREB1 HLA-A TNF MDM2 DDAH2 ADH5 ALB TH
CXCL8 AFP CAT ERN1 XRCC1 IL2 FANCC CASP8 PTGER1 TP53 NTF3 IL11 CDKN1A MAPK3 IL5 IL1A CSF2 CCL2 EIF2A PTGER2 BCL2 ICAM1 IL2RB DNMT3B IL4
NOS2 FANCG

Gene list: Formaldehyde
The simplest aldehyde. (Chemical Entities of Biological Interest Ontology, CHEBI_16842)
Link: http://ctdbase.org/detail.go?type=chem&acc=D005557
